# PMC9632455-hoac043 Supplementary st3.xlsx-Down-regulated genes-Unnamed 10

Organism: Homo sapiens
Source: Enrichr library Rummagene signatures
Set type: gene sets mined from supplementary tables of open-access papers
Resource: https://rummagene.com/

Labelled down (37):
APOLD1, BIRC5, CCDC18, CCNB2, CDC20, CDCA8, CDK1, CENPF, CENPU, CKAP2, CLSPN, CRABP2, DIAPH3, H1-3, H2AC12, H2AC4, H2AC7, H2AC8, H2BC5, H3C13, H3C14, H3C15, HELLS, MCM7, MND1,
PBK, PCLAF, PIP5K1B, PTTG1, PTTG2, PTTG3P, SFRP4, SLC26A7, SPC24, TOP2A, UBE2C, ZWINT

Study: PMC9632455
